geleophysic dysplasia 3
Rattus norvegicus, Alliance of Genome Resources disease annotations

A geleophysic dysplasia that has material basis in heterozygous mutation in the LTBP3 gene on chromosome 11q13.1.

Identifier: DOID:0111727
Synonyms: GPHYSD3
Parent terms: is a autosomal dominant disease; is a geleophysic dysplasia
Evidence codes: IEA electronic annotation

Associated genes (1):
- Ltbp3 (latent transforming growth factor beta binding protein 3): implicated via orthology, IEA based on LTBP3 (Hsa)
